SMCO4 (Homo sapiens): relations recorded in curated interaction databases

SMCO4 interacts with AQP6 (IntAct/BioGRID) [PMID 32296183]; BNIP3L (IntAct/BioGRID) [PMID 21516116, 25416956, 32296183]; CD79A (IntAct/BioGRID) [PMID 32296183]; CLEC10A (IntAct/BioGRID) [PMID 32296183]; CLTRN (IntAct/BioGRID) [PMID 32296183]; CPLX4 (IntAct/BioGRID) [PMID 32296183]; CREB3L1 (IntAct/BioGRID) [PMID 32296183]; CXCR2 (IntAct/BioGRID) [PMID 32296183]; EBP (IntAct/BioGRID) [PMID 32296183]; ERGIC3 (IntAct/BioGRID) [PMID 32296183]; FAM174A (IntAct/BioGRID) [PMID 32296183]; FAM209A (IntAct/BioGRID) [PMID 32296183]; FAM210B (IntAct/BioGRID) [PMID 32296183]; FFAR2 (IntAct/BioGRID) [PMID 32296183]; GJA8 (IntAct/BioGRID) [PMID 32296183]; GKN1 (IntAct/BioGRID) [PMID 32296183]; GPA33 (IntAct/BioGRID) [PMID 32296183]; GPR152 (IntAct/BioGRID) [PMID 32296183]; GPR42 (IntAct/BioGRID) [PMID 32296183]; HHLA2 (IntAct/BioGRID) [PMID 32296183]; ICAM3 (IntAct/BioGRID) [PMID 32296183]; IL10RA (IntAct/BioGRID) [PMID 32296183]; KASH5 (IntAct/BioGRID) [PMID 25416956]; KCNK5 (IntAct/BioGRID) [PMID 32296183]; KIR3DL1 (IntAct/BioGRID) [PMID 32296183].
SMCO4 interacts with KRT40 (IntAct/BioGRID) [PMID 25416956]; KRTAP10-3 (BioGRID) [PMID 25416956]; KRTAP10-7 (IntAct/BioGRID) [PMID 25416956]; LEPROTL1 (IntAct/BioGRID) [PMID 32296183]; LMNA (BioGRID) [PMID 24623722]; LRRC25 (IntAct/BioGRID) [PMID 32296183]; M6PR (IntAct/BioGRID) [PMID 32296183]; MGST3 (IntAct/BioGRID) [PMID 32296183]; MS4A3 (IntAct/BioGRID) [PMID 32296183]; MUC1 (IntAct/BioGRID) [PMID 32296183]; PEX12 (IntAct/BioGRID) [PMID 32296183]; PLD3 (IntAct/BioGRID) [PMID 32296183]; PTGES (IntAct/BioGRID) [PMID 32296183]; RETREG3 (IntAct/BioGRID) [PMID 32296183]; SCN3B (IntAct/BioGRID) [PMID 32296183]; SLC16A2 (BioGRID) [PMID 32296183]; SLC18A1 (IntAct/BioGRID) [PMID 32296183]; SLC35C2 (IntAct/BioGRID) [PMID 32296183]; SLC41A3 (IntAct/BioGRID) [PMID 32296183]; SLC7A1 (IntAct/BioGRID) [PMID 32296183]; SLC7A14 (IntAct/BioGRID) [PMID 32296183]; SMIM3 (IntAct/BioGRID) [PMID 32296183]; SPINT1 (IntAct/BioGRID) [PMID 32296183]; STOM (IntAct/BioGRID) [PMID 32296183]; SUSD3 (IntAct/BioGRID) [PMID 32296183].
SMCO4 interacts with SYNE4 (IntAct/BioGRID) [PMID 25416956, 32296183]; SYNPR (IntAct/BioGRID) [PMID 32296183]; TEX29 (IntAct/BioGRID) [PMID 32296183]; TFEC (IntAct/BioGRID) [PMID 32296183]; TMEM139 (IntAct/BioGRID) [PMID 32296183]; TMEM80 (IntAct/BioGRID) [PMID 32296183]; TMX2 (IntAct/BioGRID) [PMID 32296183]; VSIR (IntAct/BioGRID) [PMID 32296183]; WBP1 (IntAct/BioGRID) [PMID 32296183].